Organism: Mus musculus
Source: Alliance of Genome Resources disease annotations
Evidence codes: IEA electronic annotation

Associated genes (1):
- Vdr (vitamin D (1,25-dihydroxyvitamin D3) receptor): implicated via orthology, IEA based on VDR (Hsa), Vdr (Rno)

Disease: vitamin D-dependent rickets type 2A
A vitamin D-dependent rickets that is characterized by abnormally high levels of calcitriol and that has material basis in mutation in the gene encoding the vitamin D receptor (VDR) on chromosome 12q.
Identifier: DOID:0080884
Synonyms: generalized resistance to 1,25-dihydroxyvitamin D; HVDRR; hypocalcemic vitamin D-resistant rickets; PDDR IIA; Pseudovitamin D-Deficiency, Type IIA; rickets-alopecia syndrome
Parent terms: is a autosomal recessive disease; is a vitamin D-dependent rickets
